nucleic acid transmembrane transporter activity
Homo sapiens, Gene Ontology annotations

Enables the transfer of nucleic acids from one side of a membrane to the other. Nucleic acids are single or double-stranded polynucleotides involved in the storage, transmission and transfer of genetic information.

Identifier: GO:0051032
Parent terms: is a nucleobase-containing compound transmembrane transporter activity; is a macromolecule transmembrane transporter activity
Child terms with annotated genes: RNA transmembrane transporter activity (2)
Aspect: molecular function
Evidence codes: IEA electronic annotation; ISS sequence or structural similarity

Genes annotated directly (1):
- SIDT2 (SID1 transmembrane family member 2): enables, ISS; IEA

Further genes annotated to more specific terms (1):
SIDT1
